Witteveen-Kolk syndrome
Saccharomyces cerevisiae S288C, Alliance of Genome Resources disease annotations

An autosomal dominant intellectual developmental disorder characterized by distinctive facial features, microcephaly, short stature, and mildly impaired intellectual development with delayed cognitive and motor development and subtle anomalies on MRI-brain imaging that has material basis in heterozygous mutation in the SIN3A gene on chromosome 15q24.

Identifier: DOID:0070803
Synonyms: SIN3A-RELATED DISORDERS; WITKOS
Parent terms: is a autosomal dominant intellectual developmental disorder
Evidence codes: IEA electronic annotation

Associated genes (1):
- SIN3 (transcriptional regulator SIN3): implicated via orthology, IEA based on SIN3A (Hsa)
